hsa-miR-3942-3p
Homo sapiens, Harmonizome dataset TargetScan Predicted Nonconserved microRNA Targets

Link: http://www.targetscan.org/cgi-bin/targetscan/vert_70/targetscan.cgi?mirg=hsa-miR-3942-3p
Set type: microRNA
Association: target gene-microRNA associations predicted using nonconserved miRNA seed sequences
Measurement: association by computational motif search

Genes (687):
KLRC2, RFLNB, FABP7, TADA3, DGKB, GALK2, SLC16A1, ACTA2, DBI, FAM171B, MSANTD4, CSNK1A1L, SCAPER, SCN2A, NSD2, DHX29, ATG4C, ABCC5, ZNF274, HMGCLL1, ZNF582, PLAC4, AADAC, ANKRD20A2P, ANKRD20A1,
ANKRD20A4P, CPXCR1, AIPL1, HMGB1, SKIC3, RPRD1A, COG6, RUFY3, MTHFSD, SCN7A, TTC27, PCDHB4, DDC, ARL6IP6, TRAPPC11, APC, SMCHD1, DENND4A, CMC1, SCPEP1, STXBP5L, ARL1, IQCB1, GLRB, MGAT2,
SPPL2A, RYR3, EPCAM, MSTN, CDK13, CDKN1C, LDAH, SHROOM3, HEMGN, MTMR9, CCDC102B, TP53AIP1, PRXL2A, MTRR, ZNF644, ADAM28, GEMIN2, NUDT16, PEBP1, ALDH2, MUC12, P2RY13, TOR1AIP2, SRXN1, NCR2,
PUM2, ZNF736, HSD17B6, IFNK, ATXN3, AZIN1, NDST3, ZSCAN21, SEPTIN10, PDLIM5, PNO1, TNFRSF13C, FECH, BEND6, ADAM10, FILIP1L, IRAK2, NUP54, CXCL8, AZI2, CATSPERE, MAGEA2B, TAFA2, MRM2, RNF38,
MIB1, ENTPD7, FAM114A1, INSYN2A, OTOGL, SECTM1, N4BP2L2, GFOD1, GARIN4, METTL2A, CXCL10, LOC100533997, ERICH1, ERCC6L2, RBMXL2, VEZT, BRWD1, MAGEA12, RASGRF1, DCAF12, STAU1, EXPH5, GPR158, NELL2, DYNLT1,
NECAP2, SLC17A1, MTNAP1, RAB3GAP2, CERK, GFM2, MAGEA6, DMRTA1, ODAD2, PLCB4, TSPYL1, CMTR2, IL6ST, GRK3, MED23, MAGEA4, PPIC, FAP, BNIP3, ASCC3, MAGEA5P, MAGEA1, ALDH6A1, C22orf31, DIPK2A,
LEPR, MAGEA3, AK9, C9orf57, RAD52, CBLN1, FZD4, TM9SF3, SHLD1, PI4K2A, FLVCR1, NUP58, ZNF136, EVI2B, AGBL1, MCTP1, RGS7BP, GOLPH3, KLHL30, SAMSN1, BEST3, UBE3B, MAGEA2, LBR, VPS50,
SMLR1, PRELID3B, COL4A6, INTS6, SURF6, PPHLN1, STK38, SPRED1, GABPA, B3GNT2, FRYL, MEGF9, ITGB1BP1, ANKRD45, NRK, PRRG4, RABIF, IL33, HLA-B, DARS1, TMEM202, HTR1D, CYTL1, IL5RA, KCNJ3,
PLPP4, ATG16L2, SLC19A4P, METTL2B, MDM2, TRDN, SDHAF4, SHCBP1, PLK4, SINHCAF, LIN52, C17orf75, SLC16A7, ZNF569, MTDH, DHX32, SNTN, HDIP1, CCDC88A, LRRTM2, NUB1, TSC22D1, TCEAL1, TMEM248, TEX30,
DYNC1LI1, ASXL1, ADGRA3, ANKRD20A3P, SMIM13, NPAT, THSD7B, RBM28, BCL2L11, PDCD1LG2, COPS3, SECISBP2L, IGSF5, STK39, TMEM64, YTHDF3, POLR3B, RAG1, GABRE, CYP51A1, KRABD5, STS, MGST3, PCDH15, MTR,
ANO6, OPRM1, DEK, KIF21A, ZNF626, PTPRJ, FMR1, PNRC1, PDP1, MYOZ3, MMUT, LGSN, HESX1, ZNF140, ANGPT2, SORT1, TRIO, SLC35D3, TMEM184A, CALB1, SUCO, CSAG1, CXADR, RNF2, KLK7,
CRISPLD2, SPAG1, RAPH1, ADAR, YLPM1, LIN9, BZW2, LYSET, ZNF112, DCAKD, SPINK1, TMEM105, CXCL11, TRPM7, OR2C3, TRIM10, PUS10, SP140L, PATE2, ZDHHC2, SCP2D1, MTSS1, RAPGEF6, PCNX4, CNKSR3,
ZNF233, TTC33, ZNF721, CTNNB1, CRCP, CLRN3, NQO1, CHSY1, ZNF507, DYNLT2B, TRIM9, ARSJ, EFNB2, FAM218A, NWD2, YWHAH, CSAG3, CAMLG, SEMA3D, OTUD4, TTN, GPC5, SELENOI, FASTKD3, ADH7,
RIMKLB, TTPA, SAXO6, FGG, LUZP2, GIMAP2, KDM4C, THUMPD3, DIABLO, RPS6KB1, EPB41L4B, MAGEB6, IRF8, TFAP2C, STYK1, DDX55, ZNF280B, TET2, KCNK10, AGA, EMC6, ASTE1, SSR1, NDUFB1, NSL1,
EOGT, NDUFC2, GGH, TLR2, LYSMD3, IL10RB, PALB2, D2HGDH, SRP9, ECHDC1, ANGPTL1, RIMS1, ZNF322P1, GCA, AOX1, ODR4, PRPH2, ATP5MGL, CLINT1, FBXO8, GABRG1, HSFY2, CCDC68, UBE2D1, NCF4,
CLK1, RELCH, TMPO, SCOC, CRTAM, XRN2, CLSTN2, AVEN, HSFY1, MED14, SLC30A5, IKBKB, ZC3H14, ARHGAP31, RSAD2, ASXL3, FMN1, ARV1, CCDC80, BBIP1, FBXO21, DNM1L, LHCGR, KHDRBS3, PCLO,
LANCL2, WDR47, KRTAP4-3, AKAP6, PCDHA6, PCDHA13, IVNS1ABP, PCDHA12, PCDHA10, TM7SF3, NCBP2, PCDHA7, PCDHA11, LOX, LRRC3B, DET1, PCDHA1, PCDHA3, SSR3, CTBS, ERGIC1, DLGAP1, MIER1, PCDHAC1, USF3,
DORIP1, DERA, KIAA0232, PCDHAC2, CLEC16A, PCDHA2, TMF1, H2AJ, CTHRC1, LYRM1, PFAS, SGIP1, ZC2HC1A, BOD1L1, TMEM123, SNX18, PCDHA9, ZSCAN30, FANCM, DPPA3, ZYG11A, SASS6, PCDHA8, HSPA13, PATL1,
CHEK1, KIAA1549L, SLC60A2, CHRNA5, ARFIP1, PCDHA4, CALCR, PCDHA5, CLDN1, NMNAT1, PPP1R15B, METTL8, ARAP2, PHF20L1, KLF11, EIF4B, CAPN14, RIC1, METAP2, ATP11B, SLC25A13, VTA1, LOC200726, EOLA1, SLC1A1,
VCPIP1, GOLM1, CEP135, ZNF33B, LOC100130451, NELFA, ZNF619, KLHL15, USP13, ZNF134, RAB23, KIAA0319, SPO11, HOXD1, ZNF33A, PLEKHF2, HLA-DPA1, TENM1, ABI3BP, RYK, POT1, TMEM14EP, ECHDC3, GCSAML, UBE2N,
EIF3A, GHR, MOXD1, INPP4A, UNC5B, MCM9, NOD1, SELENOF, GSDMA, RIDA, TFPI2, ANXA4, WDFY3, MMAA, STAG2, MTUS1, CNOT6, EGR1, REV3L, TMCO1, DEPTOR, SS18L1, TLCD5, MTHFD1, CCL28,
BAMBI, CTTNBP2NL, RAB4A, POGLUT3, VIRMA, SLITRK6, CTTN, SELENOK, HPS5, UBXN2B, TNFAIP8, FMO4, KLHL14, RAB20, PPL, GMFB, PTGER3, PDXK, ARB2A, HBS1L, PPP4R3B, GORAB, SLC15A2, IVD, UBA6,
MRPS10, HGC6.3, ZNF385D, CCDC144A, TRPC5OS, CAAP1, ZMYM5, TMPRSS11F, APLP2, GOLGB1, ZNF772, DIAPH2, MTMR3, TMX3, SNAP91, DHPS, ADAP2, PAM, ERLEC1, JAK1, KLHL1, CDC20B, PINK1, CALU, TMTC2,
KCTD12, FAM111B, TATDN3, METTL9, ARHGAP19, CEP120, SMAD2, ETV5, JMY, SHC3, MAGEB4, C6orf62, CCNE1, POLE2, ETV4, ZFAND6, NEXMIF, AMPD3, LANCL3, METTL25B, PER2, FBXL2, CEP63, TMEM237, PLXDC2,
LEMD3, KRCC1, TIAM1, CENPK, PET117, CNTN3, ZNF264, GNAL, CAP2, ITPRIPL2, HAND1, CCT6A, RTL4, GGCX, GIPC1, TPBG, NUP50, CELF1, SIRT1, EIF5, YTHDC2, SLC71A1, GPD1L, MDM4, CNIH1,
CSN1S1, CEP128, TUSC1, DACH1, KRTAP5-9, ITGB1, TCEA3, CPLANE1, SCAF11, PHF21B, SKP1, CTF1, ZNF407, SF3A3, GABRG2, ELL2, MIPOL1, CDH15, CATSPER2, TTPAL, TMA16, SULT1B1, FERRY3, UNC80, TNFRSF19,
ZKSCAN3, RIOK3, S1PR3, FBLN1, PAQR3, SORBS2, GLT8D2, ABI1, PLIN2, CCNA2, ATL2, CD302, FPGT, CCDC15, PSMD1, MCAT, GRM8, PFKFB2, ZNF175, ATRAID, MELK, SVBP, ANKRD44, ZNF431, TRAPPC10,
OPA1, C1QTNF9, MOSPD2, PLPP6, LY75-CD302, CCR9, ZNF860, ATG7, HCLS1, RHOH, C7orf33, MAB21L1
